Organism: Saccharomyces cerevisiae
Source: UniBind robust binding sites
Method: ChIP-seq peaks with a well-placed motif match, within 500 bases of a transcription start site

Genes with a site, most supported first (172):
SPO23, YDR095C, YDR274C, GUT2, ACB1, ORM1, ERG25, KEL2, LIH1, MYO4, LDS1, PTH2, FUI1, TEC1, IML3, YSW1, RIB7, FZO1, DTR1, YBR206W, YBR287W, RDT1, GCS1, YDL114W, YDL114W-A,
IWR1, POL3, QRI1, GIS1, YDR133C, YDR182W-A, PLP1, RVB1, HST4, DIN7, PMP3, MRX10, CNL1, GGA1, ATO3, YDR476C, GNP1, SMT3, EMI2, BNR1, POT1, YIL156W-A, ATG44, COA1, ATG32,
NUP159, SDP1, POR2, MMF1, YND1, YER053C-A, GPP2, ICL1, YER087C-A, YER088C-A, YER088W-B, SPR6, SNR4, SPI1, ISC10, SLO1, BUD27, EPL1, RUF22, PES4, RUF23, HXK2, YGL230C, SPO74, YNCG0007C,
SUT1, GPG1, NAB2, CDC20, YGL081W, BIL2, NAG1, YGR146C-A, PTI1, YGR161W-C, YNCG0042C, PCT1, YCH1, YAP1802, YGR242W, YGR273C, MUP3, YHL037C, SNF6, YHL026C, RPP1, APE4, ROF1, SET5, PEX2,
YJL211C, TDH2, IRT1, RPL43B, YJR142W, APE2, GFA1, CWP1, YJU3, IRS4, VPS51, TGL4, GAT3, YLR122C, YLR123C, YLR124W, TIS11, RKM5, CDA2, SFH1, TMA10, CSR1, ERG13, YML119W, NDI1,
YML089C, SMA2, CDC5, YMR001C-A, YMR075C-A, YMR122C, NCW1, STO1, INP1, PRC1, RPL18B, YNL277W-A, LYP1, BSC4, ALP1, PPN2, SPS19, SPS18, VAC7, NRM1, LDS2, IRC11, RTS1, YOR032W-A, PET123,
YOR161W-A, YOR161W-B, MPC54, SPR2, YOR268C, SNC2, PDR10, RPA43, ALD4, ACM1, APM1, BBP1, FMP40, PRM3, MLH3, RGL1, HTC1, YPR078C, MRL1, AXL1, YPR177C, YPR195C

Transcription factor: NDT80 (transcription factor NDT80)
